Gene set: Noonan-like syndrome with loose anagen hair
Species: Homo sapiens
Database: Enrichr library Rare Diseases AutoRIF Gene Lists
Set type: genes associated with a disease
Resource: https://amp.pharm.mssm.edu/geneshot/

Genes (23):
- DSC1 (desmocollin 1)
- BRAF (B-Raf proto-oncogene, serine/threonine kinase)
- PTPN11 (protein tyrosine phosphatase non-receptor type 11)
- PPP1CB (protein phosphatase 1 catalytic subunit beta)
- NRAS (NRAS proto-oncogene, GTPase)
- RAF1 (Raf-1 proto-oncogene, serine/threonine kinase)
- MAP2K1 (mitogen-activated protein kinase kinase 1)
- SOS1 (SOS Ras/Rac guanine nucleotide exchange factor 1)
- CBL (Cbl proto-oncogene)
- MAP2K2 (mitogen-activated protein kinase kinase 2)
- CHAT (choline O-acetyltransferase)
- KRAS (KRas proto-oncogene, GTPase)
- EGF (epidermal growth factor)
- SLC26A2 (solute carrier family 26 member 2)
- IGF1 (insulin like growth factor 1)
- MARCO (macrophage receptor with collagenous structure)
- NF1 (neurofibromin 1)
- FH (fumarate hydratase)
- ERBIN (erbb2 interacting protein)
- HRAS (HRas proto-oncogene, GTPase)
- DSG1 (desmoglein 1)
- SCAI (suppressor of cancer cell invasion)
- SHOC2 (SHOC2 leucine rich repeat scaffold protein)
